Organism: Macaca mulatta
Source: Gene Ontology annotations
Aspect: biological process
Evidence codes: IEA electronic annotation

Genes annotated directly (2):
- CCR7 (C-C motif chemokine receptor 7): involved in, IEA
- CCL19 (C-C motif chemokine ligand 19): involved in, IEA

GO term: myeloid dendritic cell chemotaxis
The movement of a myeloid dendritic cell in response to an external stimulus.
Identifier: GO:0002408
Parent terms: is a dendritic cell chemotaxis; is a myeloid leukocyte migration
